Organism: Arabidopsis thaliana
Source: Gene Ontology annotations
Aspect: molecular function
Evidence codes: IBA biological aspect of ancestor; IDA direct assay; IEA electronic annotation; IMP mutant phenotype; ISS sequence or structural similarity

Genes annotated directly (6):
- Cand2 (Protein of unknown function, transmembrane-40): enables, IBA
- Cand8 (Protein of unknown function, transmembrane-40): enables, IBA
- GCR1: enables, IBA; ISS PMID:9512416
- GLR2.5: enables, IEA
- RGS1 (REGULATOR OF G-PROTEIN SIGNALING 1): enables, IMP PMID:17951432
- TOC159 (translocon at the outer envelope membrane of chloroplasts 159): enables, IDA PMID:28250068

Further genes annotated to more specific terms (1):
- AT3G45430 (Concanavalin A-like lectin protein kinase family protein)

GO term: G protein-coupled receptor activity
Combining with an extracellular signal and transmitting the signal across the membrane by activating an associated G-protein; promotes the exchange of GDP for GTP on the alpha subunit of a heterotrimeric G-protein complex.
Identifier: GO:0004930
Synonyms: G protein coupled receptor activity; G protein linked receptor activity; G-protein coupled receptor activity; G-protein linked receptor activity; GPCR activity; ligand-dependent GPCR activity
Parent terms: is a transmembrane signaling receptor activity
Child terms with annotated genes: melatonin receptor activity (1); G protein-coupled purinergic nucleotide receptor activity (1)
